Compound: nadolol
Species: Homo sapiens
Database: DSigDB
Evidence: approved drug, PubChem bioassay activity

Targets (9):
- ABCB1 (ATP binding cassette subfamily B member 1)
- ADRB1 (adrenoceptor beta 1)
- ADRB2 (adrenoceptor beta 2)
- ARRB1 (arrestin beta 1)
- CDC25B (cell division cycle 25B)
- NPY1R (neuropeptide Y receptor Y1)
- NPY2R (neuropeptide Y receptor Y2)
- PAFAH1B3 (platelet activating factor acetylhydrolase 1b catalytic subunit 3)
- PTBP1 (polypyrimidine tract binding protein 1)
